Organism: Drosophila melanogaster
Source: FlyEnrichr library GO Biological Process GeneRIF
Set type: genes linked to the term through PubMed papers that mention both

Genes (12):
44684, Act88F, Cf2, dpp, dpy, fu, Poxn, sinu, Smurf, Src64B, tkv, tnc

Set: regulation of cell diameter (GO:0060305)
